# ovarian endometrial cancer

Organism: Xenopus tropicalis
Source: Alliance of Genome Resources disease annotations
Evidence codes: IEA electronic annotation

An ovary epithelial cancer that has material basis in the endometrium and is located in the ovary.

Associated genes (1):
- arhgef10l (Rho guanine nucleotide exchange factor 10 like): implicated via orthology, IEA based on ARHGEF10L (Hsa)

Identifier: DOID:6212
Synonyms: endometrioid neoplasm of ovary; malignant ovarian endometrioid tumor; ovarian endometrioid neoplasm
Parent terms: is a ovary epithelial cancer; is a female reproductive endometrioid cancer
